Organism: Homo sapiens
Source: MSigDB 2026.2.Hs, Human Phenotype Ontology

Members (6):
CARD11, DEF6, DMRT2, IKBKG, MCM10, RAG1

Set: HP_SEVERE_CYTOMEGALOVIRUS_INFECTION
Severe cytomegalovirus infection. An unusually severe infection by cytomegalovirus. [PMID:12588074]
Exact source: HP:0031692
